Organism: Homo sapiens
Source: ChEA3 tissue library, ovary
Content: genes co-expressed with the factor in samples of this tissue

Co-expressed genes (300):
MBD2, SPACA5B, PPP1R14BP5, REXO1L11P, RP5-854E16.2, PTGER4P3, GOLGA2P1, RP11-323I15.2, PTGER4P2, KRTAP5-10, HNRNPA1P2, NEURL1B, KRTAP12-2, CCDC182, BECN2, STIP1P3, RP11-104H15.12, RPL12P28, CTD-2587H24.1, ATP1A2, KRT8P18, SNCB, RPL7P3, RPS3AP44, RP11-404O13.4,
RP11-172C16.4, RSPH6A, DIP2C, POU5F1P6, IP6K3, GLRA2, OR9A3P, SLC9A3P3, LLNLF-136C3.1, RPA2P3, RP11-325K19.6, SIGLEC12, TUBG1P, RP11-335M9.1, NMNAT1P2, RP11-108K14.8, C1QTNF2, RP11-444E17.6, ABLIM2, RP1-272E8.2, ZSWIM6, HEATR9, NFYC, ZNF77, RP11-74D3.2,
RP11-316E14.2, KRT18P7, RP11-160C18.5, EXTL1, KCNH3, OR6L1P, RHOJ, H2BC19P, HMGB1P14, FAM166AP7, RP1-272E8.1, CTBP2P7, RP11-112N23.1, LENEP, GUSBP4, CEP128, FOXJ3, AQP7P2, DDX11L5, RP11-142L4.2, CARNS1, SEPHS1P6, RP11-93O17.1, FOXK2, SNX29,
PCDHB19P, RPL5P24, RP11-190G13.4, RPL29P14, FBRS, LINGO4, RP1-228P16.7, KB-1433G4.1, THBS3, ARK2C, CTC-559E9.9, MTND1P9, SKAP1, AQP7P3, ACTN4P1, GAL3ST3, BTLA, HOXA6, GNG3, FAM86FP, MYBPH, RPL35P8, AC103563.4, RP11-476J6.1, MYRFL,
RP11-492O8.1, B3GALT6, MOB3A, SOX8, PDE4D, OR7E148P, RP11-420K14.9, NDUFA11, EIF4EBP3, FAM47A, MSTO2P, IRAK4, RP11-7F18.1, RP11-486O13.5, USP17L8, GNA11, RP5-1022E24.6, ESRRB, MIR1199, RP11-244N20.7, PNMT, ELL, OR10Q2P, RP1-136J15.5, NLGN2,
CHRNA1, PHOSPHO1, FGF13, FXYD7, NAV1, RORA, TP53I11, TMEM130, TGM7, ZMYND8, KIAA1549, PGA5, SPDYE2B, USP17L10, LRCH4, IMPDH1P10, CCDC192, SLC2A3P2, RPL21P8, FGF9, TNRC18P1, ACAP1, MESD, HSPA7, USP17L14P,
GRID2IP, RP11-613G13.1, CHM, KIF21B, RP11-268G12.2, ASB17, SPRN, DUSP15, TAFA5, STIM2, GJA8, AC007395.4, RP11-573G6.2, SLC35E1, IQSEC1, KNCN, CRB3, RFC2, ALDH1B1, RP11-793H13.10, SMARCA2, ZDHHC1, DNAL4, HMGB3P7, PHOX2A,
RPSAP6, RP11-463C8.4, TBC1D25, RP11-293K19.1, RP11-259P6.3, EYA4, TUT4, PPP1R2P10, MTCO3P45, CIPC, AC130709.1, TBX5, C20orf144, HMGB3P30, ANGPTL8, RP3-521E19.3, MYOM2, RP3-340B19.5, RPL32P29, AC072052.7, RNPS1P1, PPP2R2D, MN1, AC017083.2, CERS1,
MYT1, RP11-290H9.2, HLA-L, SHANK3, RP11-119J18.1, ABCF3, OPRL1, OR9N1P, ZCCHC2, AC017081.1, AC017081.3, POM121L1P, NUTM2D, TADA2A, RP11-452D2.2, RPL23AP23, GAK, SBF1P1, LSM14B, FSCN2, B4GALT7, VWCE, PRH2, SMG7, FAM90A17,
GLB1, DEGS2, SLC4A11, CCNJL, GASK1A, BEND3, MANSC1, RP11-496I2.5, CEBPB, TBC1D3E, ADAM33, SRF, HHIPL1, ANGPTL2, IL18BP, SLC33A2, ZNF483, CACFD1, TIMD4, CDH15, ASB10, COLEC12, CLDN24, GOLIM4, RP1-66H9.1,
ZNF469, DHFR2, SCN2B, PRDX2P3, CACYBPP3, ZNRD2, SPDYE2, SLC7A9, DNAAF9, AKR1E2, TOE1, BTNL2, XXBAC-B476C20.11, NAALADL1, TMCO6, PLVAP, RP11-196G11.1, IGSF8, ACTC1, LSG1, LMO1, AP000349.1, AP000349.2, CTAGE14P, COMP,
IGF1, UVSSA, PAK3, RHOH, CTD-2574D22.6, TRIM44, ALG1L1P, NMNAT1P1, GSTA11P, CCN4, RAB35, SEMA6C, CACNA1S, CPNE1, CTC-518B2.8, SHOX2, NDRG4, DNAH10, ZC3H12C, SHISAL1, TTC4P1, EPHB2, RASSF1, GRID1, RASGRF2

Transcription factor: MYOD1 (myogenic differentiation 1)
